retinitis pigmentosa 54
Rattus norvegicus, Rat Genome Database disease ontology annotations

A retinitis pigmentosa that has material basis in mutation in the C2ORF71 gene on chromosome 2p23.

Identifier: DOID:0110364
Synonyms: C2ORF71 & PCARE-RELATED DISORDERS; PCARE-RELATED DISORDERS; Rod-cone dysplasia 4; RP54
Parent terms: is a retinitis pigmentosa
Evidence codes: ISO sequence orthology; ISS sequence or structural similarity

Genes annotated directly (1):
- Pcare (photoreceptor cilium actin regulator): ISO from OMIM; ISO from ClinVar PMID:20398884; ISS from MouseDO
